fd102C (forkhead domain 102C)
Drosophila melanogaster, TFLink, small- and large-scale evidence

Targets (3):
- Boot (Bootlegger)
- Chro (Chromator)
- Ssl1 (Suppressor of stem-loop mutation)
